# Ganglioside GQ1c (d18:1/18:1(11Z))

Organism: Homo sapiens
Source: Harmonizome dataset HMDB Metabolites of Enzymes
Set type: metabolite
Association: protein-metabolite associations by manual literature curation
Measurement: association by literature curation

Genes (39):
GLTPD2, PIGF, PIGT, GLTP, GBA2, PIGP, B3GNT5, CD1C, PIGW, CPTP, GBGT1, PIGA, CD1B, PIGH, B3GALT5, PLEKHA8P1, NPC2, PIGQ, PIGV, PIGL, PIGU, PIGO, PIGC, PLEKHA8, PIGB,
PIGG, PIGM, GPAA1, PIGS, GM2A, CD1E, PIGN, LBP, PIGK, CD1D, PIGY, PIGZ, CD1A, PIGX

Link: http://www.hmdb.ca/metabolites/HMDB11951
